Organism: Caenorhabditis elegans
Source: Alliance of Genome Resources disease annotations
Evidence codes: IEA electronic annotation

Associated genes (1):
- ceh-43 (Homeobox domain-containing protein;Homeobox protein ceh-43): implicated via orthology, IEA based on DLX4 (Hsa)

Disease: orofacial cleft 15
An orofacial cleft that has material basis in mutation in the DLX4 gene on chromosome 17q21.
Identifier: DOID:0080408
Synonyms: DLX4-RELATED CONDITION; OFC15
Parent terms: is a orofacial cleft
